Organism: Danio rerio
Source: FishEnrichr library GO Biological Process 2018
Set type: genes annotated to a Gene Ontology biological process

Genes (11):
clasp2, efna5b, ek1, mapre1a, mapre1b, mapre2, mapre3a, mapre3b, ska1, ska2, ska3

Gene set: regulation of microtubule cytoskeleton organization (GO:0070507)
